microRNA set: guanylate kinase-associated protein clustering (GO:0097117)
Species: Homo sapiens
Database: miEAA, GO Annotations indirect mature

microRNAs (33):
- hsa-miR-299-3p
- hsa-miR-449a
- hsa-miR-548au-3p
- hsa-miR-223-5p
- hsa-miR-6790-5p
- hsa-miR-3659
- hsa-miR-6734-5p
- hsa-miR-297
- hsa-miR-125a-3p
- hsa-miR-128-2-5p
- hsa-miR-567
- hsa-miR-140-3p
- hsa-miR-4786-5p
- hsa-miR-5194
- hsa-miR-3184-5p
- hsa-miR-4657
- hsa-miR-449b-5p
- hsa-miR-3688-5p
- hsa-miR-34a-5p
- hsa-miR-769-5p
- hsa-miR-552-3p
- hsa-miR-4743-5p
- hsa-miR-1914-3p
- hsa-miR-574-5p
- hsa-miR-891a-3p
- hsa-miR-128-1-5p
- hsa-miR-6781-5p
- hsa-miR-423-5p
- hsa-miR-34c-5p
- hsa-miR-5693
- hsa-miR-4491
- hsa-miR-4658
- hsa-miR-6738-5p
